Organism: Homo sapiens
Source: DrugCentral

Targets (20):
- ADRA1A (adrenoceptor alpha 1A): pKi 6.57; gpcr
- ADRA1B (adrenoceptor alpha 1B): pKi 6.848; gpcr
- ADRA2A (adrenoceptor alpha 2A): pKi 6.428; gpcr
- ADRA2B (adrenoceptor alpha 2B): pKi 6.717; gpcr
- ADRA2C (adrenoceptor alpha 2C): pKi 6.735; gpcr
- ADRB1 (adrenoceptor beta 1): pKi 6.004; gpcr
- ADRB2 (adrenoceptor beta 2): pKi 5.111; gpcr
- CHRM1 (cholinergic receptor muscarinic 1): pKi 6.016; gpcr
- CHRM2 (cholinergic receptor muscarinic 2): pKi 5.726; gpcr
- CHRM3 (cholinergic receptor muscarinic 3): pKi 5.489; gpcr
- CHRM4 (cholinergic receptor muscarinic 4): pKi 5.167; gpcr
- HTR1A (5-hydroxytryptamine receptor 1A): pKi 6.172; gpcr
- HTR1B (5-hydroxytryptamine receptor 1B): pKi 5.736; gpcr
- HTR1D (5-hydroxytryptamine receptor 1D): pKi 6.195; gpcr
- HTR2A (5-hydroxytryptamine receptor 2A): pKi 5.845; gpcr
- HTR2B (5-hydroxytryptamine receptor 2B): pKi 6.398; gpcr
- HTR2C (5-hydroxytryptamine receptor 2C): pKi 5.79; gpcr
- HTR6 (5-hydroxytryptamine receptor 6): pKi 5.042; gpcr
- HTR7 (5-hydroxytryptamine receptor 7): pKi 5.378; gpcr
- SLC6A4 (solute carrier family 6 member 4): pKi 6.176; transporter

Compound: fenfluramine
